ZFAS1 (ZNFX1 antisense RNA 1)
Homo sapiens, LncTarD

Positively regulated targets (22):
- CCL5 (C-C motif chemokine ligand 5): Oral squamous cell carcinoma, ceRNA(miR-6499-3p), cancer progression(+); PMID 34697152
- CDK1 (cyclin dependent kinase 1): Colorectal cancer, ceRNA(miR-590-3p), cell cycle(+);apoptosis process(+); PMID 26506418
- CRP (C-reactive protein): Myocardial infarction, ceRNA(miR-150), apoptosis process(+); PMID 28295592
- EZH2 (enhancer of zeste 2 polycomb repressive complex 2 subunit): Colorectal cancer, ceRNA(miR-144), cancer progression(+);cell metastasis(+); PMID 30770796
- HMGA2 (high mobility group AT-hook 2): Pancreatic cancer, ceRNA(miR-497-5p), cell proliferation(+);cell metastasis(+); PMID 34552050
- KDR (kinase insert domain receptor): Colorectal cancer, ceRNA(miR-150-5p), cell proliferation(+);cell migration(+);cell invasion(+);angiogenesis(+); PMID 30250022
- KLF2 (KLF transcription factor 2): Urinary bladder cancer, cell proliferation(+); PMID 29678899
- MMP14 (matrix metallopeptidase 14): Hepatocellular carcinoma, ceRNA(miR-150);amplification, cell metastasis(+);cell invasion(+); PMID 26069248
- MMP15 (matrix metallopeptidase 15): Rheumatoid arthritis, ceRNA(miR-296-5p), apoptosis process(+);cell proliferation(-); PMID 33191176
- MMP16 (matrix metallopeptidase 16): Hepatocellular carcinoma, ceRNA(miR-150);amplification, cell metastasis(+);cell invasion(+); PMID 26069248
- MMP3 (matrix metallopeptidase 3): Thyroid cancer, interact with protein, cell metastasis(+); PMID 34249125
- NKD2 (NKD inhibitor of Wnt signaling pathway 2): Urinary bladder cancer, cell proliferation(+); PMID 29678899
- NOB1 (NIN1 (RPN12) binding protein 1 homolog): Osteosarcoma, ceRNA(miR-646), colony formation(+);cell migration(+);cell invasion(+); PMID 31081072
- PLP2 (proteolipid protein 2): Malignant glioma, ceRNA(miR-150-5p), cell proliferation(+);cell invasion(+);cell migration(+);chemoresistance(+); PMID 31535380
- PTEN (phosphatase and tensin homolog): Spinal cord injury, ceRNA(miR-1953), PI3K/AKT signaling pathway(-); PMID 33524472
- RAB9A (RAB9A, member RAS oncogene family): Melanoma, ceRNA(miR-150-5p), tumorigenesis(+); PMID 30889053
- RALY (RALY heterogeneous nuclear ribonucleoprotein): Hepatoblastoma, ceRNA(miR-193a-3p), cell proliferation(+);cell invasion(+);cancer progression(+);HGF/c-MET signaling pathway(+); PMID 31781561
- SKA1 (spindle and kinetochore associated complex subunit 1): Clear cell renal cell carcinoma, ceRNA(miR-10a), cell proliferation(+);cell migration(+);cell invasion(+); PMID 30841471
- STAT3 (signal transducer and activator of transcription 3): Triple-negative breast cancer, tumorigenesis(-); Esophagus squamous cell carcinoma, ceRNA(miR-124), cell proliferation(+);cell migration(+);cell invasion(+);apoptosis process(-); PMID 33429003, 31775815
- USF1 (upstream transcription factor 1): Cholangiocarcinoma, ceRNA(miR-296-5p), cell proliferation(+);cell invasion(+);cell migration(+);epithelial to mesenchymal transition(+); PMID 31565837
- VEGFA (vascular endothelial growth factor A): Colorectal cancer, ceRNA(miR-150-5p), cell proliferation(+);cell migration(+);cell invasion(+);angiogenesis(+); Colorectal cancer, ceRNA(miR-150-5p), cancer progression(+); PMID 30250022
- WNT1 (Wnt family member 1): Gastric cancer, ceRNA(miR-200b-3p), cell proliferation(+);WNT/beta-catenin signaling pathway(+);cell cycle(+); PMID 30999814

Negatively regulated targets (14):
- MIR646 (microRNA 646): Osteosarcoma, sponge, colony formation(+);cell migration(+);cell invasion(+); PMID 31081072
- miR-135a: Nasopharynx carcinoma, sponge, cell proliferation(+);cell migration(+);cell invasion(+);apoptosis process(-); PMID 31307201
- ZNFX1 (zinc finger NFX1-type containing 1): Head and neck squamous cell carcinoma, cell metastasis(+);epithelial to mesenchymal transition(+); PMID 31010087
- TXNIP (thioredoxin interacting protein): Parkinson's disease, histone modification, cell pyroptosis(+);inflammatory response(+); PMID 34775541
- miR-150-5p: Melanoma, transcriptional regulation, tumorigenesis(+); Head and neck squamous cell carcinoma, sponge, cell metastasis(+);epithelial to mesenchymal transition(+); PMID 30889053, 31010087
- miR-432-5p: Malignant glioma, sponge, cell viability(+);chemoresistance(+); PMID 31246330
- miR-193a-3p: Hepatocellular carcinoma, sponge, cell proliferation(+);cell growth(+); Non-small cell lung cancer, sponge, cell growth(+);cell proliferation(+); PMID 31799651, 31378891
- miR-329: Urinary bladder cancer, sponge, tumorigenesis(+); PMID 29653362
- MIR647 (microRNA 647): Cervical cancer, sponge, cell proliferation(+);cell metastasis(+);cell invasion(+);tumor growth(+);cell metastasis(+); PMID 33235466
- ZEB2 (zinc finger E-box binding homeobox 2): Urinary bladder cancer, cell migration(+);cell invasion(+); PMID 29678899
- WNT3A (Wnt family member 3A): Osteoarthritis, cell proliferation(+);cell migration(+);apoptosis process(-); PMID 29703568
- miR-7-5p: Colorectal cancer, sponge, cell proliferation(+);cell migration(+);cancer progression(+);cel invasion(+);apoptosis process(-); PMID 31295229
- MIR27A (microRNA 27a): Rheumatoid arthritis, sponge, cell migration(+);cell invasion(+); PMID 28721682
- WNT: Non-syndromic cleft lip and palate, beta-catenin signaling pathway(-);cell proliferation(-);cell migration(-);cell differentiation(-); PMID 34268302

Targets reported both ways (1):
- ZEB1 (zinc finger E-box binding homeobox 1): Urinary bladder cancer, cell migration(+);cell invasion(+); Hepatocellular carcinoma, ceRNA(miR-150);amplification, cell metastasis(+);cell invasion(+); PMID 29678899, 26069248
